microRNA set: Med10
Species: Mus musculus
Database: miEAA, miRTarBase mature

microRNAs (2):
- mmu-miR-149-5p
- mmu-miR-24-3p
